# taxis

Organism: Danio rerio
Source: ZFIN single-gene phenotypes, by affected structure or process
Aspect: biological process

The directed movement of a motile cell or organism in response to an external stimulus.

Genes whose perturbation gives this phenotype (3):
- mybpc1 (myosin binding protein C1): (decreased process quality) WT + MO1-mybpc1 ZDB-PUB-130805-21
- selenon (selenoprotein N): (arrested) WT + MO5-selenon + MO6-selenon ZDB-PUB-080826-31
- slc16a2 (solute carrier family 16 member 2): (decreased process quality) WT + MO3-slc16a2 ZDB-PUB-140513-223

Further genes annotated to more specific terms (25):
il1b rfc2 stim2b rb1 spint1a bbs4 pdhb csf1ra slc7a14a nsmaf duox polg2 usp38 otpa gabra1 sst1.1 clint1a opn1sw2 lta4h gabrg2 ift88 pde6c opn4a snapc1b p2rx7

Identifier: GO:0042330
Synonyms: directed movement in response to stimulus
Parent terms: is a locomotion; part of response to external stimulus
Child terms with annotated genes: chemotaxis (9); energy taxis (16)
